debrisoquine
Homo sapiens, Probes & Drugs

Targets (13):
- ADRA2A (adrenoceptor alpha 2A): biochemical pActivity 4.56
- CHRM1 (cholinergic receptor muscarinic 1): biochemical pActivity 5.1
- CYP2D6 (cytochrome P450 family 2 subfamily D member 6 (gene/pseudogene)): biochemical pActivity 4.62
- HSD17B10 (hydroxysteroid 17-beta dehydrogenase 10): biochemical pActivity 5.2
- HTR1A (5-hydroxytryptamine receptor 1A): biochemical pActivity 5.56
- LMNA (lamin A/C): biochemical pActivity 6.75
- MAOA (monoamine oxidase A): biochemical pActivity 5.37
- PMP22 (peripheral myelin protein 22): biochemical pActivity 4.57
- PTPN11 (protein tyrosine phosphatase non-receptor type 11): biochemical pActivity 6.75
- SLC6A2 (solute carrier family 6 member 2): inducer, inhibitor; biochemical pActivity 4.63; drug target
- THRB (thyroid hormone receptor beta): biochemical pActivity 5.4
- TMPRSS2 (transmembrane serine protease 2): biochemical pActivity 4.4
- TSHR (thyroid stimulating hormone receptor): biochemical pActivity 4.5
